Organism: Homo sapiens
Source: miEAA, NPInter mature

microRNAs (28):
- hsa-miR-20a-3p
- hsa-miR-2053
- hsa-miR-431-3p
- hsa-miR-455-3p
- hsa-miR-574-3p
- hsa-miR-154-3p
- hsa-miR-367-3p
- hsa-miR-487a-3p
- hsa-miR-216b-5p
- hsa-miR-10a-3p
- hsa-miR-576-3p
- hsa-miR-657
- hsa-miR-507
- hsa-miR-3137
- hsa-miR-557
- hsa-miR-761
- hsa-miR-337-3p
- hsa-miR-32-3p
- hsa-miR-587
- hsa-miR-509-3p
- hsa-miR-429
- hsa-miR-29a-3p
- hsa-miR-3163
- hsa-miR-363-3p
- hsa-miR-512-3p
- hsa-miR-331-3p
- hsa-miR-214-3p
- hsa-miR-556-3p

microRNA set: CBR4
